Gene set: socs1a
Species: Danio rerio
Database: FishEnrichr library GO Biological Process 2018
Set type: genes annotated to a Gene Ontology biological process

Genes (53):
csf1ra, erbb4b, egfra, neurod1, cyp26b1, ptbp1a, supt5h, socs3a, arrb1, tie1, ephb6, spry4, sox4b, ret, spry1, LOC100329589, ntrk1, nrarpb, si:ch211-25d12, epha2a, sox4a, inpp5kb, spry2, rest, nrarpa,
dlk2, rerea, inpp5ka, ephb1, kif7, epha2b, erbb3a, nkd1, nedd4a, ddr2l, sufu, ephb3, lgr4, cby1, erbb4a, csf1rb, lmtk2, ephb3a, sox11b, alk, sox11a, ephb4b, mettl3, ephb4a, phactr4a,
erbb3b, axin1, phactr4b
